# apoptotic process in response to mitochondrial fragmentation

Organism: Mus musculus
Source: Gene Ontology annotations
Aspect: biological process
Evidence codes: IEA electronic annotation; ISO sequence orthology

Any apoptotic process that occurs as a result of mitochondrial fragmentation.

Genes annotated directly (2):
- Rnf186 (ring finger protein 186): acts upstream of or within, ISO
- Bnip1 (BCL2/adenovirus E1B interacting protein 1): involved in, IEA; ISO

Identifier: GO:0140208
Synonyms: apoptosis in response to mitochondrial fragmentation
Parent terms: is a apoptotic process
